Curated Gene Ontology annotations of one organism
Evidence codes: EXP inferred from experiment; IDA direct assay; ISS sequence or structural similarity

carbon catabolite repression of transcription (biological process, GO:0045013)
- ARB_00141 (ubiquitinyl hydrolase 1): involved in, ISS
- ARB_02951 (Anaphase-promoting complex subunit 4-like WD40 domain-containing protein): involved in, ISS

ergot alkaloid biosynthetic process (biological process, GO:0035837)
- easD (Chanoclavine-I dehydrogenase easD): involved in, IDA PMID:22403186

protein homotetramerization (biological process, GO:0051289)
- easD: involved in, IDA PMID:22403186

protein transport to vacuole involved in ubiquitin-dependent protein catabolic process via the multivesicular body sorting pathway (biological process, GO:0043328)
- ARB_08026 (E3 ubiquitin-protein ligase): involved in, ISS

protein ubiquitination (biological process, GO:0016567)
- ARB_08026: involved in, ISS

regulation of protein ubiquitination (biological process, GO:0031396)
- ARB_07883 (Arrestin C-terminal-like domain-containing protein): involved in, ISS

ubiquitin-dependent protein catabolic process (biological process, GO:0006511)
- ARB_00141: involved in, ISS

1-alkyl-2-acetylglycerophosphocholine esterase activity (molecular function, GO:0003847)
- ARB_01751 (Probable 1-alkyl-2-acetylglycerophosphocholine esterase): enables, ISS

6-phosphogluconolactonase activity (molecular function, GO:0017057)
- ARB_02015 (Probable 6-phosphogluconolactonase ARB_02015): enables, ISS

A2-type glycerophospholipase activity (molecular function, GO:0004623)
- ARB_02001 (Secretory phospholipase A2): enables, ISS

L-pipecolate oxidase activity (molecular function, GO:0050031)
- swnR (Oxidoreductase swnR): enables, ISS

N-acetylglucosaminylphosphatidylinositol deacetylase activity (molecular function, GO:0000225)
- ARB_03399 (N-acetylglucosaminyl-phosphatidylinositol de-N-acetylase): enables, ISS

aconitate hydratase activity (molecular function, GO:0003994)
- ARB_07441 (Aconitate hydratase, mitochondrial): enables, ISS

aldose 1-epimerase activity (molecular function, GO:0004034)
- ARB_05372 (Probable aldose 1-epimerase ARB_05372): enables, ISS

alpha,alpha-trehalase activity (molecular function, GO:0004555)
- ARB_03719 (Cell wall acid trehalase ARB_03719): enables, ISS

alpha-1,4-glucosidase activity (molecular function, GO:0004558)
- ARB_02101 (Probable alpha/beta-glucosidase ARB_02101): enables, ISS

arylacetonitrilase activity (molecular function, GO:0047428)
- ARB_02388 (Arylacetonitrilase): enables, EXP PMID:23475593

beta-N-acetylhexosaminidase activity (molecular function, GO:0004563)
- ARB_01353 (Probable beta-hexosaminidase ARB_01353): enables, ISS
- ARB_07893 (Beta-hexosaminidase ARB_07893): enables, ISS

beta-glucosidase activity (molecular function, GO:0008422)
- ARB_02101: enables, ISS
- ARB_05654 (Probable beta-glucosidase ARB_05654): enables, ISS

carboxylesterase activity (molecular function, GO:0106435)
- ARB_00047 (Probable secreted lipase ARB_00047): enables, ISS

chitin deacetylase activity (molecular function, GO:0004099)
- CDA (Chitin deacetylase): enables, ISS

chitobiosyldiphosphodolichol beta-mannosyltransferase activity (molecular function, GO:0004578)
- ARB_01551 (Chitobiosyldiphosphodolichol beta-mannosyltransferase): enables, ISS

cysteine desulfurase activity (molecular function, GO:0031071)
- ARB_05732-2 (Cysteine desulfurase): enables, ISS

cysteine dioxygenase activity (molecular function, GO:0017172)
- CDO1 (Cysteine dioxygenase): enables, EXP PMID:21039937

cysteine-type deubiquitinase activity (molecular function, GO:0004843)
- ARB_00141: enables, ISS

endo-1,3(4)-beta-glucanase activity (molecular function, GO:0052861)
- ARB_04519 (Endo-1,3(4)-beta-glucanase ARB_04519): enables, ISS

endochitinase activity (molecular function, GO:0008843)
- ARB_05253 (Crh-like protein ARB_05253): enables, ISS
- ARB_03382 (Crh-like protein ARB_03382): enables, ISS
- ARB_03514 (Class III chitinase ARB_03514): enables, ISS
- ARB_07371 (Probable endochitinase ARB_07371): enables, ISS
- ARB_00204 (Probable class II chitinase ARB_00204): enables, ISS

exo-1,4-beta-D-glucosaminidase activity (molecular function, GO:0052761)
- ARB_07888 (Exo-beta-D-glucosaminidase ARB_07888): enables, ISS

exo-alpha-sialidase activity (molecular function, GO:0004308)
- ARB_03431 (Exo-alpha-sialidase ARB_03431): enables, ISS

feruloyl esterase activity (molecular function, GO:0030600)
- ARB_07085 (Probable feruloyl esterase ARB_07085): enables, ISS

glucan 1,4-alpha-glucosidase activity (molecular function, GO:0004339)
- ARB_02327-1 (Glucoamylase ARB_02327-1): enables, ISS

glucan endo-1,3-beta-D-glucosidase activity (molecular function, GO:0042973)
- ARB_02077 (Probable glucan endo-1,3-beta-glucosidase ARB_02077): enables, ISS
- ARB_01444 (Glucan endo-1,3-beta-D-glucosidase ARB_01444): enables, ISS
- ARB_06390 (Probable circularly permuted 1,3-beta-glucanase): enables, ISS

glucan exo-1,3-beta-glucosidase activity (molecular function, GO:0004338)
- ARB_04467 (Probable glucan 1,3-beta-glucosidase ARB_04467): enables, ISS
- ARB_02797 (Glucan 1,3-beta-glucosidase ARB_02797): enables, ISS

glutaminase activity (molecular function, GO:0004359)
- ARB_05535/05536 (Probable glutaminase ARB_05535/05536): enables, ISS

glutathione gamma-glutamate hydrolase (molecular function, GO:0036374)
- ARB_02921 (Glutathione hydrolase proenzyme): enables, ISS

hydroquinone:oxygen oxidoreductase activity (molecular function, GO:0052716)
- ARB_05828 (Laccase ARB_05828): enables, ISS

inositol hexakisphosphate 3-phosphatase activity (molecular function, GO:0016158)
- ARB_05933 (Phytase A): enables, ISS

leukotriene-C(4) hydrolase activity (molecular function, GO:0002951)
- ARB_02921: enables, ISS

lysozyme activity (molecular function, GO:0003796)
- ARB_05911 (N,O-diacetylmuramidase): enables, ISS

mannosyl-oligosaccharide 1,2-alpha-mannosidase activity (molecular function, GO:0004571)
- ARB_00035 (Probable mannosyl-oligosaccharide alpha-1,2-mannosidase ARB_00035): enables, ISS

metallocarboxypeptidase activity (molecular function, GO:0004181)
- ARB_02390 (Probable glutamate carboxypeptidase ARB_02390): enables, ISS
- ECM14 (Inactive metallocarboxypeptidase ECM14): NOT enables, ISS

nitrilase activity (molecular function, GO:0000257)
- ARB_02388: enables, EXP PMID:23475593

ornithine N5-monooxygenase activity (molecular function, GO:0031172)
- sidA (L-ornithine N(5)-monooxygenase): enables, ISS

oxalate decarboxylase activity (molecular function, GO:0046564)
- ARB_04859 (Probable oxalate decarboxylase ARB_04859): enables, ISS
- ARB_02208 (Oxalate decarboxylase ARB_02208): enables, ISS

oxidoreductase activity, acting on the CH-OH group of donors, NAD or NADP as acceptor (molecular function, GO:0016616)
- easD: enables, IDA PMID:22403186

peptidyl-prolyl cis-trans isomerase activity (molecular function, GO:0003755)
- ARB_01071 (Probable peptidyl-prolyl cis-trans isomerase ARB_01071): enables, ISS

phosphatidylcholine lysophospholipase A1 activity (molecular function, GO:0004622)
- ARB_05919 (Lysophospholipase ARB_05919): enables, ISS

protein disulfide isomerase activity (molecular function, GO:0003756)
- ARB_02626 (Protein disulfide-isomerase): enables, ISS

ribonuclease T1 activity (molecular function, GO:0046589)
- ARB_00194 (Extracellular guanyl-specific ribonuclease ARB_00194): enables, ISS

serine-type carboxypeptidase activity (molecular function, GO:0004185)
- ARB_06361 (Carboxypeptidase Y homolog ARB_06361): enables, ISS
- ARB_05721 (Carboxypeptidase Y homolog ARB_05721): enables, ISS
- ARB_01587 (Carboxypeptidase Y homolog ARB_06361): enables, ISS
- ARB_07161 (Carboxypeptidase Y homolog ARB_07161): enables, ISS
- ARB_02032 (Carboxypeptidase Y homolog ARB_02032): enables, ISS

signal peptidase activity (molecular function, GO:0009003)
- SEC11 (Signal peptidase complex catalytic subunit SEC11): enables, ISS

sphingomyelin phosphodiesterase D activity (molecular function, GO:0050290)
- ARB_01728 (Sphingomyelinase D): enables, ISS

superoxide dismutase activity (molecular function, GO:0004784)
- ARB_03674 (Cell surface Cu-only superoxide dismutase ARB_03674): enables, ISS

thioredoxin-disulfide reductase (NADPH) activity (molecular function, GO:0004791)
- ARB_06224 (Probable thioredoxin reductase ARB_06224): enables, ISS

triacylglycerol lipase activity (molecular function, GO:0004806)
- ARB_07185 (Secreted lipase ARB07186/07185): enables, ISS
- ARB_00790 (Lipase A): enables, ISS
- ARB_01498 (Secreted lipase ARB_01498): enables, ISS
- ARB_02369 (Probable secreted lipase ARB_02369): enables, ISS

tryptophan dimethylallyltransferase activity (molecular function, GO:0050364)
- dmaW (Tryptophan dimethylallyltransferase): enables, ISS

ubiquitin-protein transferase activity (molecular function, GO:0004842)
- ARB_08026: enables, ISS

Golgi apparatus (cellular component, GO:0005794)
- ARB_01325 (Phosphatidylglycerol/phosphatidylinositol transfer protein): located in, ISS

Golgi membrane (cellular component, GO:0000139)
- ARB_01857 (Autophagy-related protein 27): located in, ISS

cytoplasm (cellular component, GO:0005737)
- ARB_01325: located in, ISS
- ARB_02797: located in, ISS

cytoplasmic vesicle (cellular component, GO:0031410)
- ARB_01325: located in, ISS

cytoplasmic vesicle membrane (cellular component, GO:0030659)
- ARB_01857: located in, ISS

endoplasmic reticulum membrane (cellular component, GO:0005789)
- ARB_00147 (Calnexin homolog ARB_00147): located in, ISS
- SEC11: located in, ISS
- ARB_01379 (ABC transporter G family member ARB_01379): located in, ISS

extracellular region (cellular component, GO:0005576)
- ARB_04177 (Extracellular protein ARB_04177): located in, EXP PMID:21919205
- ARB_05253: located in, EXP PMID:21919205
- ARB_00926 (Uncharacterized secreted protein ARB_00926): located in, EXP PMID:21247460; located in, EXP PMID:21919205
- ARB_02077: located in, EXP PMID:21919205
- ARB_07185: located in, EXP PMID:21919205
- ARB_06361: located in, EXP PMID:21919205
- ARB_05721: located in, EXP PMID:21919205
- ARB_02390: located in, EXP PMID:21247460; located in, EXP PMID:21919205
- ARB_03674: located in, EXP PMID:21919205
- ARB_05828: located in, EXP PMID:21919205
- ARB_05732-1 (Probable GPI-anchored cupredoxin ARB_05732-1): located in, EXP PMID:21919205
- ARB_05157 (LysM domain-containing protein ARB_05157): located in, EXP PMID:21919205
- ARB_08043 (Uncharacterized secreted protein ARB_08043): located in, EXP PMID:21919205
- ARB_05022 (Fucose-specific lectin): located in, EXP PMID:21919205
- ARB_05566 (Uncharacterized secreted protein ARB_05566): located in, EXP PMID:21919205
- ARB_00194: located in, EXP PMID:21919205
- ARB_04747 (Probable secreted beta-glucosidase ARB_04747): located in, EXP PMID:21919205
- ARB_00107 (Uncharacterized secreted protein ARB_00107): located in, EXP PMID:21919205; located in, EXP PMID:21247460
- ARB_01444: located in, EXP PMID:21919205
- ARB_06414 (Probable serine carboxypeptidase ARB_06414): located in, EXP PMID:21919205
- ARB_04618 (PI-PLC X domain-containing protein 1): located in, EXP PMID:21919205
- ARB_05933: located in, EXP PMID:21919205
- ARB_05178 (Uncharacterized secreted protein ARB_05178): located in, EXP PMID:21919205
- ARB_05919: located in, EXP PMID:21919205
- ARB_01545 (GPI-anchored hemophore ARB_01545): located in, EXP PMID:21919205
- ARB_03514: located in, EXP PMID:21919205
- ARB_01325: located in, EXP PMID:21919205
- ARB_03673 (Uncharacterized secreted protein ARB_03673): located in, EXP PMID:21919205
- ARB_06224: located in, EXP PMID:21919205
- ARB_07870 (WSC domain-containing protein ARB_07870): located in, EXP PMID:21247460; located in, EXP PMID:21919205
- ARB_01183 (Antigenic thaumatin-like protein ARB_01183): located in, ISS
- ARB_02101: located in, EXP PMID:21919205; located in, EXP PMID:21247460
- ARB_01017 (GPI-anchored hemophore ARB_01017): located in, ISS
- ARB_01230 (Kelch repeat-containing protein ARB_01230): located in, EXP PMID:21919205
- ARB_05654: located in, EXP PMID:21247460; located in, EXP PMID:21919205
- ARB_00790: located in, ISS
- ARB_06390: located in, EXP PMID:27822542
- ARB_03024 (Extracellular serine-rich protein ARB_03024): located in, EXP PMID:21919205
- ARB_00047: located in, EXP PMID:21919205
- ARB_01353: located in, EXP PMID:21919205
- ARB_07590 (Uncharacterized secreted protein ARB_07590): located in, EXP PMID:21919205; located in, EXP PMID:21247460
- ARB_07487 (1,3-beta-glucanosyltransferase ARB_07487): located in, EXP PMID:21919205
- ARB_04859: located in, EXP PMID:21247460; located in, EXP PMID:21919205
- ARB_02240 (Agglutinin-like protein ARB_02240): located in, EXP PMID:21919205
- ARB_02478 (Uncharacterized FAD-linked oxidoreductase ARB_02478): located in, EXP PMID:21919205
- ARB_06108 (Uncharacterized secreted protein ARB_06108): located in, EXP PMID:21919205
- ARB_07629 (Uncharacterized secreted glycosidase ARB_07629): located in, EXP PMID:21919205; located in, EXP PMID:21247460
- ECM14: located in, ISS
- ARB_03719: located in, EXP PMID:21919205
- ARB_03431: located in, EXP PMID:21919205
- ARB_06359 (Uncharacterized secreted glycosyl hydrolase ARB_06359): located in, EXP PMID:21919205
- ARB_01071: located in, EXP PMID:21919205
- ARB_05372: located in, EXP PMID:21919205
- ARB_02015: located in, EXP PMID:21919205
- ARB_01627 (Cell surface GPI-anchored protein ARB_01627): located in, EXP PMID:21919205
- ARB_07637 (Uncharacterized secreted protein ARB_07637): located in, EXP PMID:21919205
- ARB_04467: located in, EXP PMID:21247460; located in, EXP PMID:21919205
- phiA (Cell wall protein phiA): located in, EXP PMID:21919205
- ARB_00595 (Uncharacterized secreted protein ARB_00595): located in, EXP PMID:21247460; located in, EXP PMID:21919205
- ARB_07085: located in, EXP PMID:21919205; located in, EXP PMID:21247460
- ARB_07867 (WSC domain-containing protein ARB_07867): located in, EXP PMID:21247460; located in, EXP PMID:21919205
- ARB_02741 (GPI-anchored hemophore ARB_02741): located in, EXP PMID:21919205
- ARB_01751: located in, EXP PMID:21919205
- ARB_03699 (Probable peptidoglycan-N-acetylglucosamine deacetylase ARB_03699): located in, EXP PMID:21919205
- ARB_02797: located in, EXP PMID:21919205; located in, EXP PMID:21247460
- ARB_06907 (Uncharacterized secreted protein ARB_06907): located in, EXP PMID:21247460; located in, EXP PMID:21919205
- ARB_01932 (Antigenic thaumatin-like protein ARB_01932): located in, EXP PMID:21247460; located in, EXP PMID:21919205
- ARB_02001: located in, EXP PMID:21247460; located in, EXP PMID:21919205
- ARB_06334 (Putative secreted metallopeptidase): located in, EXP PMID:21919205; located in, EXP PMID:21247460
- ARB_02921: located in, EXP PMID:21919205
- ARB_02965 (Putative amidase ARB_02965): located in, EXP PMID:21247460; located in, EXP PMID:21919205
- ARB_05304 (Allergen Asp f 15 homolog): located in, EXP PMID:21247460; located in, EXP PMID:21919205
- ARB_07466 (Uncharacterized secreted protein ARB_07466): located in, EXP PMID:21919205
- ARB_05535/05536: located in, EXP PMID:21919205
- ARB_06966 (Altered inheritance of mitochondria protein 6 homolog ARB_06966): located in, EXP PMID:21919205
- ARB_02208: located in, EXP PMID:21919205
- ARB_04619 (Uncharacterized secreted protein ARB_06907): located in, EXP PMID:21247460; located in, EXP PMID:21919205
- ARB_00204: located in, EXP PMID:21919205
- ARB_01498: located in, EXP PMID:21919205
- ARB_06477 (Probable cell wall protein ARB_06477): located in, EXP PMID:21919205
- ARB_03491 (Probable phosphoglycerate mutase ARB_03491): located in, EXP PMID:21919205
- ARB_07893: located in, EXP PMID:21919205
- ARB_07070 (Ribonuclease ARB_07070): located in, ISS
- ARB_02861 (Probable pathogenesis-related protein ARB_02861): located in, ISS
- ARB_04696 (Uncharacterized secreted protein ARB_04696): located in, EXP PMID:21247460; located in, EXP PMID:21919205
- ARB_02369: located in, EXP PMID:21919205; located in, EXP PMID:21247460
- ARB_00930 (Beta-lactamase-like protein ARB_00930): located in, EXP PMID:21247460; located in, EXP PMID:21919205
- ARB_05911: located in, EXP PMID:21919205; located in, EXP PMID:21247460
- ARB_07536 (Probable secreted aspartic protease ARB_07536): located in, EXP PMID:21919205
- HYPA (Class I hydrophobin A): located in, EXP PMID:22408226
- ARB_07056 (Uncharacterized FAD-linked oxidoreductase ARB_02478): located in, EXP PMID:21919205
- ARB_02372 (Uncharacterized FAD-linked oxidoreductase ARB_02372): located in, EXP PMID:21919205
- ARB_02327-1: located in, EXP PMID:21919205; located in, EXP PMID:21247460
- ARB_07888: located in, EXP PMID:21919205
- ARB_01864 (Secreted protein ARB_01864): located in, EXP PMID:21919205
- ARB_00035: located in, EXP PMID:21919205; located in, EXP PMID:21247460
- ARB_01345 (Probable extracellular serine carboxypeptidase): located in, EXP PMID:21247460; located in, EXP PMID:21919205
- ARB_03106 (Extracellular protein ARB_03106): located in, EXP PMID:21919205

mitochondrial membrane (cellular component, GO:0031966)
- ARB_01857: located in, ISS

mitochondrion (cellular component, GO:0005739)
- ARB_05732-2: located in, ISS
- ARB_07441: located in, ISS
- ARB_02327-2 (Probable zinc-binding oxidoreductase, mitochondrial): located in, ISS

nucleus (cellular component, GO:0005634)
- ARB_05732-2: located in, ISS

phagophore assembly site membrane (cellular component, GO:0034045)
- ARB_01857: located in, ISS

plasma membrane (cellular component, GO:0005886)
- ARB_01545: located in, ISS
- ARB_01017: located in, ISS
- ARB_07487: located in, ISS
- ARB_02240: located in, ISS
- ARB_01627: located in, ISS
- ARB_02741: located in, ISS

vacuolar membrane (cellular component, GO:0005774)
- ARB_05554 (Vacuolar membrane protease): located in, ISS

vacuole (cellular component, GO:0005773)
- ECM14: located in, ISS

Organism: Trichophyton benhamiae CBS 112371
